Compounds and their targets, DGIdb
Organism: Homo sapiens

LUFIRONIL: P4HA1 (TTD)
ASTRAGALIN: P4HB (DTC)
LIQUIRITIN: P4HB (DTC)
GNF-PF-2976: P4HB (DTC); GLP1R (DTC)
SLX-4090: P4HB (inhibitor; ChEMBL); MTTP (inhibitor; ChEMBL, TTD, TdgClinicalTrial)
IMPLITAPIDE: P4HB (inhibitor; ChEMBL); MTTP (inhibitor; ChEMBL, TTD, TdgClinicalTrial)
1,3-DITOLYLGUANIDINE: PABPC1 (DTC); TSHR (DTC); TMEM97 (agonist; GuideToPharmacology)
COMPOUND 14B [PMID: 25742366]: PADI3 (inhibitor; GuideToPharmacology); PADI4 (inhibitor; GuideToPharmacology)
JBI-589: PADI4 (inhibitor; GuideToPharmacology)
CL-AMIDINE: PADI4 (inhibitor; GuideToPharmacology); PADI3 (inhibitor; GuideToPharmacology)
CARBOCYSTEINE: PAH (PharmGKB)
Phenylalanine hydroxylase: PAH (TTD)
PEGVALIASE: PAH (TTD)
PP-1420: PAH (TTD)
HepaStem: PAH (TTD)
SAPROPTERIN DIHYDROCHLORIDE: PAH (activator; ChEMBL, TTD)
IL-94: PAK1 (inhibitor; GuideToPharmacology); PAK2 (inhibitor; GuideToPharmacology)
BJG-05-039: PAK1 (modulator; GuideToPharmacology)
COMPOUND 3 [PMID: 26191365]: PAK1 (modulator; GuideToPharmacology); PAK2 (modulator; GuideToPharmacology)
PQA-18: PAK2 (inhibitor; GuideToPharmacology)
PADNARSERTIB: PAK4 (TTD)
PF-03758309: PAK4 (inhibitor; ChEMBL)
Mytomycin C: PALB2 (CGI)
BENZAMIDE: PARG (DTC)
4-[3-(1,4-DIAZEPAN-1-YLCARBONYL)-4-FLUOROBENZYL]PHTHALAZIN-1(2H)-ONE: PARP1 (DTC, TTD); PARP3 (DTC)
CEP-9722: PARP1 (TTD)
CPH-102: PARP1 (TTD)
PARP INHIBITOR E7016: PARP1 (TTD)
3-oxo-2,3-dihydro-1H-indazole-4-carboxamide derivative 4: PARP1 (TTD)
4-Carboxamido-isoindolinone derivative 2: PARP1 (TTD)
4-Carboxamido-isoindolinone derivative 4: PARP1 (TTD)
Dihydropyrido phthalazinone derivative 3: PARP1 (TTD)
Dihydropyrido phthalazinone derivative 4: PARP1 (TTD)
Quinazolinedione derivative 1: PARP1 (TTD)
Quinazolinedione derivative 3: PARP1 (TTD)
Tetra-hydro-quinoline derivative 1: PARP1 (TTD)
PARP-1/2 INHIBITOR ABT-767: PARP1 (TTD)
INO-1001: PARP1 (TTD)
3-oxo-2,3-dihydro-1H-indazole-4-carboxamide derivative 1: PARP1 (TTD)
3-oxo-2,3-dihydro-1H-indazole-4-carboxamide derivative 2: PARP1 (TTD)
